Set: GABA-gated chloride ion channel activity (GO:0022851)
Species: Danio rerio
Database: FishEnrichr library GO Molecular Function 2018
Set type: genes annotated to a Gene Ontology molecular function

Genes (9):
- gabrg2 (gamma-aminobutyric acid type A receptor subunit gamma2)
- gabra5 (gamma-aminobutyric acid type A receptor subunit alpha5)
- gabra4 (gamma-aminobutyric acid type A receptor subunit alpha4)
- gabra6b (gamma-aminobutyric acid type A receptor subunit alpha6b)
- gabra6a (gamma-aminobutyric acid type A receptor subunit alpha6a)
- gabrg1 (gamma-aminobutyric acid type A receptor subunit gamma1)
- gabra1 (gamma-aminobutyric acid type A receptor subunit alpha1)
- gabra2a (gamma-aminobutyric acid type A receptor subunit alpha2a)
- gabra3 (gamma-aminobutyric acid type A receptor subunit alpha3)
